endosome lumen
Homo sapiens, Gene Ontology annotations

The volume enclosed by the membrane of an endosome.

Identifier: GO:0031904
Parent terms: is a intracellular organelle lumen; part of endosome
Child terms with annotated genes: early endosome lumen (3); late endosome lumen (9); recycling endosome lumen (1); endolysosome lumen (10)
Aspect: cellular component
Evidence codes: EXP inferred from experiment; IDA direct assay; IEA electronic annotation; ISS sequence or structural similarity; TAS traceable author statement

Genes annotated directly (9):
- APP (amyloid beta precursor protein): located in, TAS (existence overlaps amyloid-beta formation) PMID:24305806; TAS
- CD63 (CD63 molecule): located in, IDA PMID:22660413
- CTSD (cathepsin D): is active in, IEA
- IL12B (interleukin 12B): located in, IEA
- LRP2 (LDL receptor related protein 2): located in, IEA
- LRPAP1 (LDL receptor related protein associated protein 1): located in, EXP PMID:7774585; IEA
- NGF (nerve growth factor): located in, ISS; IEA
- PRF1 (perforin 1): located in, EXP PMID:20038786; IEA
- PTPN1 (protein tyrosine phosphatase non-receptor type 1): is active in, IEA

Genes annotated directly: located in, TAS (14):
AP4B1, AP4E1, AP4M1, AP4S1, APOB, CSH1, GAS6, GH1, GH2, INS, JAK2, PRL, PRLR, PROS1

Further genes annotated to more specific terms (21):
- PGA5 (pepsinogen A5)
- B2M (beta-2-microglobulin)
- SFTPB (surfactant protein B)
- ARSA (arylsulfatase A)
- NAPSA (napsin A aspartic peptidase)
- HEXA (hexosaminidase subunit alpha)
- CTSS (cathepsin S)
- ASAH1 (N-acylsphingosine amidohydrolase 1)
- CTSL (cathepsin L)
- PGA3 (pepsinogen A3)
- GALC (galactosylceramidase)
- CTSK (cathepsin K)
- PGA4 (pepsinogen A4)
- PDLIM4 (PDZ and LIM domain 4)
- IL12A (interleukin 12A)
- LNPEP (leucyl and cystinyl aminopeptidase)
- SFTPC (surfactant protein C)
- CTSB (cathepsin B)
- SMPD1 (sphingomyelin phosphodiesterase 1)
- CTSH (cathepsin H)
- LGMN (legumain)
